Organism: Mus musculus
Source: Enrichr library MGI Mammalian Phenotype 2017
Set type: genes associated with a phenotype

Genes (12):
- Abca3 (ATP-binding cassette, sub-family A member 3)
- Chd2 (chromodomain helicase DNA binding protein 2)
- Col1a1 (collagen, type I, alpha 1)
- Crhr1 (corticotropin releasing hormone receptor 1)
- Epha3 (Eph receptor A3)
- Hspa5 (heat shock protein family A (Hsp70) member 5)
- Man1a2 (mannosidase, alpha, class 1A, member 2)
- Ntf3 (neurotrophin 3)
- Plat (plasminogen activator, tissue)
- Prdx6 (peroxiredoxin 6)
- Relb (Relb proto-oncogene, NFKB subunit)
- Thbs1 (thrombospondin 1)

Gene set: MP:0010909 pulmonary alveolar hemorrhage
